# CXCL5

Organism: Homo sapiens
Source: miEAA, miRTarBase mature

microRNAs (56):
hsa-miR-1237-3p, hsa-miR-1248, hsa-miR-1277-5p, hsa-miR-1321, hsa-miR-148b-3p, hsa-miR-155-3p, hsa-miR-186-5p, hsa-miR-190a-3p, hsa-miR-28-5p, hsa-miR-3065-5p, hsa-miR-3124-3p, hsa-miR-3133, hsa-miR-3139, hsa-miR-3191-5p, hsa-miR-3529-3p, hsa-miR-3655, hsa-miR-3685, hsa-miR-369-3p, hsa-miR-3692-5p, hsa-miR-374a-5p, hsa-miR-374b-5p, hsa-miR-384, hsa-miR-3919, hsa-miR-410-3p, hsa-miR-4284,
hsa-miR-4464, hsa-miR-4729, hsa-miR-4739, hsa-miR-4748, hsa-miR-4756-3p, hsa-miR-4756-5p, hsa-miR-495-3p, hsa-miR-5011-5p, hsa-miR-5087, hsa-miR-511-5p, hsa-miR-548m, hsa-miR-5582-3p, hsa-miR-5688, hsa-miR-5692b, hsa-miR-5692c, hsa-miR-5696, hsa-miR-578, hsa-miR-6071, hsa-miR-616-3p, hsa-miR-656-3p, hsa-miR-6728-3p, hsa-miR-6740-3p, hsa-miR-6868-3p, hsa-miR-7-5p, hsa-miR-708-5p,
hsa-miR-7106-5p, hsa-miR-765, hsa-miR-769-5p, hsa-miR-8063, hsa-miR-93-3p, hsa-miR-942-5p
